GO term: dAMP kinase activity
Species: Gallus gallus
Database: Gene Ontology annotations
Description: Catalysis of the reaction: dAMP + ATP = dADP + ADP.
Identifier: GO:0047506
Synonyms: (deoxy)adenylate kinase activity
Parent terms: is a deoxynucleoside phosphate kinase activity, ATP as phosphate donor
Aspect: molecular function
Evidence codes: EXP inferred from experiment; IEA electronic annotation

Genes annotated directly (1):
- AK1 (adenylate kinase 1): enables, EXP PMID:2161682; IEA
